# PMC6756218-41375 2019 465 MOESM9 ESM.xlsx-Blad1-Andersson AFF1 ACT Top200 DN

Organism: Homo sapiens
Source: Enrichr library Rummagene signatures
Set type: gene sets mined from supplementary tables of open-access papers
Resource: https://rummagene.com/

Labelled down (157):
ANKRD49, ZBTB18, GPRASP1, TRIM52, LRIG1, TCAF2, ELL3, GABRR2, GKAP1, GPLD1, SOS1, CEP104, TCEANC, DCAF5, RCAN3, BSDC1, ST3GAL1, RHPN1, PTPN4, NLRP6, RB1CC1, XRN1, SYNRG, TNFRSF25, MCM9,
UBN2, MARCHF8, ZNF496, SCAI, SENP5, ZSCAN29, OFD1, AKAP9, GRAP2, SLC23A1, MYO18B, WDR48, GPM6B, ANKRA2, CHRNB1, AKAP17A, TRAPPC2, TEKTIP1, ARVCF, GSTM5, ZNF329, RALGPS2, ATP2B4, PPM1K, NT5C2,
HIP1R, ARMCX3, LEF1, KLHL28, MAN2A2, ZNF679, MAPK8, MPP7, NFE2L3, CCDC93, UNKL, TUG1, SUPT3H, ZC3H12B, ST3GAL2, FMR1, ZNF486, RBL2, SANBR, SHROOM3, RUFY2, RICTOR, DDR1, DCHS1, ZBTB4,
CDK9, ZNF354B, ATL1, CHST15, ZSCAN22, ARHGEF6, TMEM220, CCDC9B, NHLRC2, ARPP21, SPINK2, TCAF2C, ATOSA, COQ10A, CDC42BPG, PCM1, TCP11L2, QPRT, ZFC3H1, USP33, ZNF506, BCR, ARID4A, CHCHD7, SESTD1,
ZSCAN18, TMEM116, BAZ2A, KLC4, ZNF722, RBM41, CERK, SAP30L, ABLIM1, SLC37A1, CALCOCO1, MIA3, ATG2B, UBXN2B, TCTN2, ZIK1, ORAI3, TBC1D25, LRFN2, MYB, PDE4DIP, ANXA2R, BRWD1, ZNF735, CRB2,
GALNT7, AKAP17BP, PBXIP1, CILK1, FAM193B, RRM2B, PHIP, GSTM1, CBX7, CASD1, CGGBP1, TTC14, SSBP2, FLT4, GOLGB1, CCSAP, OSBPL8, KANSL1L, TNIK, PNMA3, TMEM121, ELMOD3, CUL4B, PHF8, DIDO1,
INSIG1, EPM2AIP1, MIGA1, ZNRF2, TMEM263, PLCL2, APPL2

Study: PMC6756218
